Early-Stage Cervical Squamous Cell Carcinoma
Homo sapiens, miEAA, HMDD precursor

microRNAs (5):
hsa-mir-20a hsa-mir-1246 hsa-mir-3162 hsa-mir-4484 hsa-mir-2392
